GO term: hydroxyisourate hydrolase activity
Species: Arabidopsis thaliana
Database: Gene Ontology annotations
Description: Catalysis of the reaction: 5-hydroxyisourate + H2O = 5-hydroxy-2-oxo-4-ureido-2,5-dihydro-1H-imidazole-5-carboxylate + H+.
Identifier: GO:0033971
Parent terms: is a hydrolase activity, acting on carbon-nitrogen (but not peptide) bonds, in cyclic amides
Aspect: molecular function
Evidence codes: IDA direct assay; IEA electronic annotation

Genes annotated directly (1):
- TTL: enables, IDA PMID:20167108; IDA PMID:20511299; IEA
